# disks

Organism: Homo sapiens
Source: Harmonizome dataset GeneRIF Biological Term Annotations
Set type: biological term
Association: gene-biological term associations from literature-supported statements describing functions of genes
Measurement: association by literature curation

Genes (7):
- GJA1 (gap junction protein alpha 1)
- CDH2 (cadherin 2)
- TNC (tenascin C)
- JUP (junction plakoglobin)
- APOA1 (apolipoprotein A1)
- SPTBN5 (spectrin beta, non-erythrocytic 5)
- DES (desmin)
